voltage-gated sodium channel activity involved in bundle of His cell action potential
Macaca mulatta, Gene Ontology annotations

Enables the transmembrane transfer of a sodium ion by a voltage-gated channel through the plasma membrane of a bundle of His cardiac muscle cell contributing to the depolarization phase of an action potential. A voltage-gated channel is a channel whose open state is dependent on the voltage across the membrane in which it is embedded.

Identifier: GO:0086061
Synonyms: voltage-gated sodium channel activity involved in bundle of His cardiac muscle cell action potential
Parent terms: is a voltage-gated sodium channel activity involved in cardiac muscle cell action potential
Aspect: molecular function
Evidence codes: IEA electronic annotation

Genes annotated directly (1):
- SCN5A (sodium voltage-gated channel alpha subunit 5): enables, IEA
